Enlarged Testis (MP:0001148)
Mus musculus, Enrichr library KOMP2 Mouse Phenotypes 2022

Set type: genes associated with a phenotype
Resource: https://www.mousephenotype.org/

Genes (56):
Adamts12, Apbb1ip, Atg14, Atp1b1, Bag5, Cacna2d2, Camk4, Casp2, Celsr1, Chchd2, Cxcr4, Dnase1l3, Efcab5, Fa2h, Fah, Fam167a, Fbxl3, Fstl3, Gabrg2, Gna15, Il21, Il25, Kansl1l, Katna1, Kcnab3,
Kcnn4, Kif13a, Lamtor1, Map3k9, Mc5r, Mfsd2a, Nt5e, Pdcd7, Pdk2, Pfkm, Pi16, Pign, Pllp, Plpp6, Plxna4, Prkab1, Prss55, Rab11fip2, Rfk, S100a1, Sack1b, Sack1d, Slc37a2, Ssr1, Sun5,
Tcf21, Tgds, Tnfsf8, Tph2, Trappc1, Zc2hc1c
